microRNA: mmu-miR-7676-5p
Species: Mus musculus
Database: DIANA-TarBase v9

Targets supported by HITS-CLIP (10):
- Gatd3a (glutamine amidotransferase like class 1 domain containing 3A)
- Myb (Myb proto-oncogene, transcription factor)
- Parp14 (poly (ADP-ribose) polymerase family, member 14)
- Rap1gds1 (RAP1, GTP-GDP dissociation stimulator 1)
- Rrm1 (ribonucleotide reductase M1)
- Slc16a6 (solute carrier family 16 (monocarboxylic acid transporters), member 6)
- Tmem245 (transmembrane protein 245)
- Tsen34 (tRNA splicing endonuclease subunit 34)
- Zfp850 (zinc finger protein 850)
- Zfr (zinc finger RNA binding protein)
